D-aminoacyl-tRNA deacylase activity
Rattus norvegicus, Gene Ontology annotations

Catalysis of the reaction: a D-aminoacyl-tRNA + H2O = a D-alpha-amino acid + a tRNA + H+.  Removal of a D-amino acid from a charged tRNA.

Identifier: GO:0051499
Parent terms: is a aminoacyl-tRNA deacylase activity
Child terms with annotated genes: D-tyrosyl-tRNA(Tyr) deacylase activity (1)
Aspect: molecular function
Evidence codes: IEA electronic annotation; ISO sequence orthology

Genes annotated directly (2):
- Dtd2 (D-aminoacyl-tRNA deacylase 2): enables, IEA; ISO
- Dtd1 (D-aminoacyl-tRNA deacylase 1): enables, IEA
